Disease: developmental and epileptic encephalopathy, 73
Species: Homo sapiens
Database: GenCC gene-disease validity submissions
Identifier: MONDO:0034106

Genes (1):
- RNF13 (ring finger protein 13): limited (autosomal dominant, Ambry Genetics); strong (autosomal dominant, Labcorp Genetics (formerly Invitae)) PMID:30595371 PMID:37668308; strong (autosomal dominant, G2P) PMID:30595371; strong (autosomal dominant, PanelApp Australia) PMID:30595371; 1 more
